positive regulation of blood vessel endothelial cell proliferation involved in sprouting angiogenesis
Sus scrofa, Gene Ontology annotations

Any process that activates or increases the frequency, rate or extent of blood vessel endothelial cell proliferation involved in sprouting angiogenesis.

Identifier: GO:1903589
Synonyms: up regulation of blood vessel endothelial cell proliferation involved in sprouting angiogenesis; up-regulation of blood vessel endothelial cell proliferation involved in sprouting angiogenesis; upregulation of blood vessel endothelial cell proliferation involved in sprouting angiogenesis
Parent terms: is a positive regulation of endothelial cell proliferation; is a regulation of blood vessel endothelial cell proliferation involved in sprouting angiogenesis
Regulates: positively regulates blood vessel endothelial cell proliferation involved in sprouting angiogenesis
Aspect: biological process
Evidence codes: IBA biological aspect of ancestor; IEA electronic annotation

Genes annotated directly (1):
- JCAD (junctional cadherin 5 associated): involved in, IBA; IEA

Genes annotated directly: involved in, IEA (6):
- AGTR1 (angiotensin II receptor type 1)
- APLNR (apelin receptor)
- FGFBP1 (fibroblast growth factor binding protein 1)
- HMOX1 (heme oxygenase 1)
- NUS1 (NUS1 dehydrodolichyl diphosphate synthase subunit)
- PPP1R16B (protein phosphatase 1 regulatory subunit 16B)
